microRNA set: MPP7-DLG1-LIN7 complex (GO:0097025)
Species: Mus musculus
Database: miEAA, GO Annotations indirect mature

microRNAs (32):
mmu-miR-297b-5p mmu-miR-1981-5p mmu-miR-466p-5p mmu-miR-295-3p mmu-miR-466l-5p mmu-miR-324-3p mmu-miR-291a-3p mmu-miR-3110-5p mmu-miR-105 mmu-miR-1971 mmu-miR-302d-3p mmu-miR-340-5p mmu-miR-466d-5p mmu-miR-5125 mmu-miR-3085-3p mmu-miR-3064-5p mmu-miR-297a-5p mmu-miR-302b-3p mmu-miR-466i-5p mmu-miR-1198-5p mmu-miR-302a-3p mmu-miR-149-5p mmu-miR-5127 mmu-miR-1187 mmu-miR-466a-5p
mmu-miR-150-5p mmu-miR-511-3p mmu-miR-297c-5p mmu-miR-466e-5p mmu-miR-425-5p mmu-miR-294-3p mmu-miR-466k
